Organism: Homo sapiens
Source: Gene Ontology annotations
Aspect: molecular function
Evidence codes: IEA electronic annotation; NAS non-traceable author statement

Genes annotated directly (2):
- IL20 (interleukin 20): enables, IEA
- IL22 (interleukin 22): enables, NAS PMID:10875937

GO term: interleukin-22 receptor binding
Binding to an interleukin-22 receptor.
Identifier: GO:0045518
Parent terms: is a cytokine receptor binding
